Gene list: cellular response to peptide hormone stimulus (GO:0071375)
Species: Drosophila melanogaster
Database: FlyEnrichr library GO Biological Process 2018
Set type: genes annotated to a Gene Ontology biological process

Genes (23):
CG2964 Hnf4 Akt Rab10 srl nclb PyK Myc CG11249 Sik2 CG7362 Thor tgo CG7069 Lpin CG12229 Rab8 sima Sin1 Hr38 Sirt1 rictor Pvr
